Organism: Mus musculus
Source: miEAA, miRBase Seed family mature

microRNAs (2):
- mmu-miR-135b-5p
- mmu-miR-135a-5p

microRNA set: AUGGCUU
